Organism: Rattus norvegicus (genes given as human orthologs)
Source: Harmonizome dataset MoTrPAC Rat Endurance Exercise Training
Set type: tissue sample
Association: gene-tissue sample association by differential expression of gene across tissue samples
Measurement: gene expression by RNA-seq

High expression (5):
- NCOA2 (nuclear receptor coactivator 2)
- RPS6KA6 (ribosomal protein S6 kinase A6)
- RBM39 (RNA binding motif protein 39)
- SUPT3H (SPT3 homolog, SAGA and STAGA complex component)
- C1QTNF12 (C1q and TNF related 12)

Low expression (25):
GPR22, MAB21L1, IGSF1, CPEB1, CLVS1, PIF1, GRID1, SLC26A4, CYP1A1, GJD3, MLIP, PPP1R1A, HKDC1, NTMT2, PRMT8, FUZ, CASQ2, SLC44A5, RGS9, SYN2, CHRM2, PYCR1, CRYZ, HCAR1, UCHL3

Gene set: t66-lung_male_1w
rat tissue sample identified by [tissue]_[sex]_[age in weeks] (Molecular Transducers of Physical Activity Consortium)
